# MP_ABNORMAL_RESPIRATORY_ELECTRON_TRANSPORT_CHAIN

Organism: Mus musculus
Source: MSigDB 2026.2.Mm, Mammalian Phenotype Ontology

anomaly in the process in which a series of electron carriers operate together to transfer electrons from donors such as NADH and FADH2 to any of several different terminal electron acceptors to generate a transmembrane electrochemical gradient

Members (106):
Abcg2, Adipoq, Afg3l2, Aifm1, Angel2, Apaf1, Atpaf1, C1qbp, C1ql2, Camkmt, Casp9, Cav1, Cdk5rap1, Chchd10, Chchd4, Chdh, Cisd1, Cisd2, Cmpk2, Coa3, Coa8, Coq6, Coq9, Cox14, Cox17,
Cox7a2l, Dguok, Dnajc15, Dnm1l, Ecsit, Esrrg, Fmc1, Gamt, Gfm1, Hacd2, Hint2, Hoxa11os, Hspd1, Htra2, Ide, Immp2l, Immt, Kcna1, Lclat1, Lep, Lepr, Lmna, Mff, Mmut, Mrpl22,
Mrpl3, Mrpl44, Mrps12, Mrps18c, Mrps22, Mrps34, Mrps5, mt-Co1, mt-Nd6, mt-Tk, Mterf2, Mtfr1, Mtg1, Ndufaf2, Ndufs4, Ndufs6, Noa1, Parl, Pdss2, Pink1, Polg, Polg2, Pon3, Prdx5, Prss55,
Ptcd2, Rnaseh1, Sco2, Sdhd, Shmt2, Slc16a13, Slc25a48, Slc41a1, Snca, Sod2, Sqstm1, Stmp1, Surf1, Taco1, Tfam, Tfb1m, Tgm2, Them5, Thra, Tk2, Tmem135, Tmprss12, Tppp2, Trp53inp1, Tspo,
Ucp3, Uqcc6, Uqcrfs1, Vdac3, Wdr45, Zfp106

Exact source: MP:0010955
